Organism: Sus scrofa
Source: Gene Ontology annotations
Aspect: biological process
Evidence codes: IEA electronic annotation; ISS sequence or structural similarity

Genes annotated directly (2):
- CTSV (cathepsin V): involved in, ISS
- MMP12 (matrix metallopeptidase 12): involved in, IEA

GO term: elastin catabolic process
The chemical reactions and pathways resulting in the breakdown of elastin. Elastin is a glycoprotein which is randomly coiled and crosslinked to form elastic fibers that are found in connective tissue.
Identifier: GO:0060309
Synonyms: elastin breakdown; elastin catabolism; elastin degradation
Parent terms: is a glycoprotein catabolic process; is a elastin metabolic process
